Organism: Saccharomyces cerevisiae S288C
Source: Gene Ontology annotations
Aspect: molecular function
Evidence codes: IBA biological aspect of ancestor; IDA direct assay; IEA electronic annotation

Genes annotated directly (15):
- ASK1 (Ask1p): contributes to, IDA PMID:17620411; IDA PMID:20479465
- BIM1 (microtubule-binding protein BIM1): enables, IDA PMID:20392838; IBA; IEA
- DAD1 (Dad1p): contributes to, IDA PMID:17620411; IDA PMID:20479465; IBA
- DAD2 (Dad2p): contributes to, IDA PMID:17620411; IDA PMID:20479465
- DAD3 (Dad3p): contributes to, IDA PMID:17620411; IDA PMID:20479465; IBA
- DAD4 (Dad4p): contributes to, IDA PMID:17620411; IDA PMID:20479465
- DAM1 (Dam1p): contributes to, IDA PMID:17620411; IDA PMID:20479465
- DUO1 (Duo1p): contributes to, IDA PMID:17620411; IDA PMID:20479465
- HSK3 (Hsk3p): contributes to, IDA PMID:17620411; IDA PMID:20479465
- NDL1 (Ndl1p): enables, IDA PMID:15965467
- PAC1 (Pac1p): enables, IDA PMID:15965467
- SPC19 (Spc19p): contributes to, IDA PMID:17620411; IDA PMID:20479465
- SPC34 (Spc34p): contributes to, IDA PMID:17620411; IDA PMID:20479465
- SPC72 (gamma-tubulin complex subunit SPC72): enables, IDA PMID:12970190
- STU2 (Stu2p): enables, IEA

GO term: microtubule plus-end binding
Binding to the plus end of a microtubule.
Identifier: GO:0051010
Parent terms: is a microtubule binding
